glutathione transmembrane transport
Mus musculus, Gene Ontology annotations

A process in which glutathione is transported across a membrane.

Identifier: GO:0034775
Synonyms: glutathione membrane transport; transmembrane glutathione transport
Parent terms: is a glutathione transport; is a tripeptide transmembrane transport
Child terms with annotated genes: glutathione import into mitochondrion (2)
Aspect: biological process
Evidence codes: IBA biological aspect of ancestor; IDA direct assay; IEA electronic annotation; IMP mutant phenotype; ISO sequence orthology

Genes annotated directly (7):
- Slc7a11 (solute carrier family 7 (cationic amino acid transporter, y+ system), member 11): acts upstream of or within, IDA PMID:17035536
- Abcc5 (ATP-binding cassette, sub-family C member 5): involved in, IEA; ISO
- Slc13a3 (solute carrier family 13 (sodium-dependent dicarboxylate transporter), member 3): involved in, IEA; ISO
- Slc25a40 (solute carrier family 25, member 40): involved in, IEA
- Abcc4 (ATP-binding cassette, sub-family C member 4): involved in, IEA
- Abcc1 (ATP-binding cassette, sub-family C member 1): acts upstream of or within, IMP (occurs in plasma membrane) PMID:22442691 | involved in, IBA; ISO; IEA
- Gja1 (gap junction protein, alpha 1): involved in, IEA

Further genes annotated to more specific terms (2):
- Afg3l2 (AFG3-like AAA ATPase 2)
- Slc25a39 (solute carrier family 25, member 39)
